regulation of acetyl-coa biosynthetic process from pyruvate
Homo sapiens, Harmonizome dataset GO Biological Process Annotations

Any process that modulates the frequency, rate or extent of the chemical reactions and pathways resulting in the formation of acetyl-CoA from pyruvate. (Gene Ontology, GO_0010510)

Link: http://amigo.geneontology.org/amigo/term/GO:0010510
Set type: biological process
Association: gene-biological process associations from curated gene annotations
Measurement: association by literature curation

Genes (12):
DLD, PDHX, PDP1, PDPR, PDK1, DLAT, PDHB, PDK4, PDP2, PDK2, PDHA1, PDK3
